Organism: Sus scrofa
Source: Gene Ontology annotations
Aspect: biological process
Evidence codes: IEA electronic annotation

Genes annotated directly (2):
- PINK1 (PTEN induced kinase 1): involved in, IEA
- RACK1 (receptor for activated C kinase 1): involved in, IEA

GO term: negative regulation of intrinsic apoptotic signaling pathway in response to hydrogen peroxide
Any process that stops, prevents or reduces the frequency, rate or extent of intrinsic apoptotic signaling pathway in response to hydrogen peroxide.
Identifier: GO:1903751
Synonyms: down regulation of hydrogen peroxide-induced intrinsic apoptotic signaling pathway; down regulation of intrinsic apoptotic signaling pathway in response to H2O2; down regulation of intrinsic apoptotic signaling pathway in response to hydrogen peroxide; down-regulation of hydrogen peroxide-induced intrinsic apoptotic signaling pathway; down-regulation of intrinsic apoptotic signaling pathway in response to H2O2; down-regulation of intrinsic apoptotic signaling pathway in response to hydrogen peroxide
Parent terms: is a negative regulation of hydrogen peroxide-mediated programmed cell death; is a negative regulation of oxidative stress-induced intrinsic apoptotic signaling pathway; is a regulation of intrinsic apoptotic signaling pathway in response to hydrogen peroxide
Regulates: negatively regulates intrinsic apoptotic signaling pathway in response to hydrogen peroxide
Child terms with annotated genes: negative regulation of hydrogen peroxide-induced neuron intrinsic apoptotic signaling pathway (1)
